clathrin complex
Canis lupus familiaris, Gene Ontology annotations

A protein complex that consists of three clathrin heavy chains and three clathrin light chains, organized into a symmetrical three-legged structure called a triskelion. In clathrin-coated vesicles clathrin is the main component of the coat and forms a polymeric mechanical scaffold on the vesicle surface.

Identifier: GO:0071439
Synonyms: clathrin triskelion
Parent terms: is a membrane protein complex; part of clathrin coat
Aspect: cellular component
Evidence codes: IBA biological aspect of ancestor; IEA electronic annotation

Genes annotated directly (5):
- CLTC (clathrin heavy chain): part of, IEA; IBA
- CLTCL1 (clathrin heavy chain like 1): part of, IEA; IBA
- VPS33A (VPS33A core subunit of CORVET and HOPS complexes): colocalizes with, IEA
- BAIAP2L2 (BAR/IMD domain containing adaptor protein 2 like 2): part of, IEA
- CLTA (clathrin light chain A): part of, IEA
